Structure: aorta tunica adventitia
Species: Mus musculus
Database: Alliance of Genome Resources curated wild-type expression
Identifier: EMAPA:35136
Parent terms: part of aorta wall
Aspect: anatomical structure

Genes expressed here (4):
- Dcn (decorin): (TS27, immunohistochemistry) PMID:24272803; (TS28, immunohistochemistry) PMID:24272803
- Lum (lumican): (TS27, immunohistochemistry) PMID:24272803
- Klf4 (Kruppel-like transcription factor 4 (gut)): (TS28, immunohistochemistry) PMID:20439457
- Bgn (biglycan): (TS28, immunohistochemistry) PMID:24272803
